Organism: Homo sapiens
Source: Probes & Drugs

Targets (7):
- MMP10 (matrix metallopeptidase 10): biochemical pActivity 7.33
- MMP2 (matrix metallopeptidase 2): biochemical pActivity 7.12
- MMP8 (matrix metallopeptidase 8): biochemical pActivity 6.74
- MMP9 (matrix metallopeptidase 9): biochemical pActivity 6.25
- MMP3 (matrix metallopeptidase 3): biochemical pActivity 7.21
- MMP13 (matrix metallopeptidase 13): biochemical pActivity 7.4
- MMP12 (matrix metallopeptidase 12): biochemical pActivity 8.08

Compound: EEA
